Gene list: Platelet Dense Tubular Network Membrane (GO:0031095)
Species: Homo sapiens
Database: Enrichr library GO Cellular Component 2026
Set type: genes annotated to a Gene Ontology cellular component
Resource: http://www.geneontology.org/

Genes (9):
ATP2A1, ATP2A2, ATP2A3, DMTN, EHD1, IRAG1, ITPR1, ITPR2, ITPR3
